258 min post first-cleavage Ce
Caenorhabditis elegans, WormBase development annotations

The time period encompassing the 258th minute post first cleavage at 20 Centigrade with respect to Sulston's lineage tree.

Identifier: WBls:0000369
Parent terms: is a occurrent; is a C. elegans life stage occurring during gastrulation; part of gastrulating embryo Ce

Genes expressed at this stage: WBPaper00040986 (85):
- gadr-1 (pseudo)
- dsl-1 (Delta-like protein dsl-1)
- rad-54.L2 (Helicase ARIP4;Helicase ATP-binding domain-containing protein)
- zip-8 (bZIP transcription factor 8)
- ama-1 (DNA-directed RNA polymerase II subunit RPB1)
- R144.3 (C2H2-type domain-containing protein)
- nhr-171 (Nuclear receptor domain-containing protein)
- ges-1 (Gut esterase 1)
- cep-1 (Transcription factor cep-1)
- eef-1A.1 (Elongation factor 1-alpha)
- rbm-26 (C3H1-type domain-containing protein;RRM domain-containing protein)
- mnm-2 (Zinc finger protein mnm-2)
- alr-1 (Homeobox ARX homolog alr-1)
- C50F7.5 (Basic proline-rich protein)
- ceh-6 (Homeobox protein ceh-6)
- nfyb-1 (Nuclear transcription factor Y subunit nfyb-1)
- tbx-35 (T-box transcription factor tbx-35)
- moe-3 (CCCH-type zinc finger protein moe-3)
- hlh-1 (Myoblast determination protein 1 homolog)
- lin-26 (Transcription factor lin-26)
- mab-5 (Homeobox protein mab-5)
- myrf-2 (Myelin regulatory factor homolog 2, N-terminal)
- cnd-1 (Neurogenic differentiation factor 1)
- pal-1 (Homeobox protein pal-1)
- pha-4 (Defective pharyngeal development protein 4)
- F16B12.6 (DUF7747 domain-containing protein)
- attf-4 (AT hook-containing protein attf-4)
- tbx-9 (T-box transcription factor tbx-9)
- sdz-38 (C2H2-type domain-containing protein)
- dpl-1 (Transcription factor dpl-1)
- F21D5.9 (C2H2-type domain-containing protein)
- hlh-16 (BHLH domain-containing protein)
- elt-1 (GATA-type domain-containing protein;Transcription factor elt-1)
- dhhc-10 (Palmitoyltransferase)
- cdc-5L (Cell division cycle 5-like protein)
- nhr-69 (Nuclear hormone receptor family member nhr-69)
- pgp-3 (Multidrug resistance protein pgp-3)
- egl-27 (Egg-laying defective protein 27;GATA-type domain-containing protein)
- mep-1 (MOG interacting and ectopic P-granules protein 1)
- eor-1 (C2H2-type domain-containing protein;Zinc finger protein)
- glp-1 (glp-1/Notch intracellular domain)
- hlh-3 (Helix-loop-helix protein 3)
- tbx-8 (T-box transcription factor tbx-8)
- ceh-36 (Homeobox protein ceh-36)
- pbrm-1 (Bromo domain-containing protein;HMG box domain-containing protein)
- dpy-31 (Zinc metalloproteinase dpy-31)
- pax-3 (Paired box protein 3 homolog)
- pros-1 (Homeobox protein prospero homolog 1)
- nhr-49 (NR LBD domain-containing protein;Nuclear hormone receptor family member nhr-49)
- nhr-23 (Nuclear hormone receptor family member nhr-23)
- unc-130 (Forkhead box protein unc-130)
- nhr-79 (Nuclear hormone receptor family member nhr-79;Nuclear receptor domain-containing protein)
- mir-57 (ncRNA)
- ceh-21 (Homeobox protein ceh-21)
- tbx-11 (Putative T-box protein 11)
- C25D7.10 (TPT domain-containing protein)
- madf-10 (MADF domain-containing protein)
- ceh-41 (Homeobox domain-containing protein)
- vab-7 (Homeobox protein vab-7)
- lin-11 (Protein lin-11)
- sma-9 (Transcription factor sma-9)
- elt-6 (Transcription factor elt-6)
- T22C8.3 (C2H2-type domain-containing protein)
- tlp-1 (Zinc finger protein tlp-1)
- swsn-7 (ARID domain-containing protein;SWI/SNF chromatin remodeling complex subunit swsn-7)
- saeg-2 (Suppressor of activated egl-4 protein 2)
- hnd-1 (Hand transcription factor 1)
- ceh-43 (Homeobox domain-containing protein;Homeobox protein ceh-43)
- hlh-26 (Helix-loop-helix protein 26)
- egl-5 (Homeobox protein egl-5)
- nhr-25 (Nuclear hormone receptor family member nhr-25)
- B0310.2 (C2H2-type domain-containing protein;Putative zinc finger protein B0310.2)
- lin-32 (Protein lin-32)
- tps-2 (Alpha,alpha-trehalose-phosphate synthase;Trehalose-6-phosphate phosphatase C-terminal domain-containing protein)
- sup-37 (C2H2-type domain-containing protein)
- ceh-32 (Homeobox protein ceh-32)
- nhr-68 (NR LBD domain-containing protein;Nuclear hormone receptor family member nhr-68)
- lsy-27 (Zinc finger protein lsy-27)
- sdz-28 (BTB domain-containing protein)
- ceh-16 (Homeobox protein engrailed-like ceh-16)
- nhr-2 (Nuclear hormone receptor family member nhr-2)
- die-1 (C2H2-type domain-containing protein)
- nhr-67 (Nuclear hormone receptor family member nhr-67)
- fkh-4 (Forkhead box protein fkh-4)
- lin-39 (Homeobox protein lin-39)
